Organism: Homo sapiens
Source: CellMarker 2.0
Tissue: Liver
Condition: Liver Cancer

Marker genes (5):
- VIM (vimentin): experiment (PMID 32770044)
- TWIST1 (twist family bHLH transcription factor 1): experiment (PMID 32770044)
- ILK (integrin linked kinase): experiment (PMID 32770044)
- CD44 (CD44 molecule (IN blood group)): experiment (PMID 32770044)
- ZEB1 (zinc finger E-box binding homeobox 1): experiment (PMID 32770044)

Cell type: Mesenchymal cell, Liver, Liver Cancer
Cell Ontology: CL:0008019
Papers: HNF4α regulates sulfur amino acid metabolism and confers sensitivity to methionine restriction in liver cancer. Nature communications 2020 (PMID 32770044)
